auditory system disease
Rattus norvegicus, Rat Genome Database disease ontology annotations

A sensory system disease that is characterized by auditory dysfunction located in the auditory system.

Identifier: DOID:2742
Synonyms: ear and mastoid disease; ear disease; ear diseases; otological disease; otological diseases; otologic disease
Parent terms: is a sensory system disease; is a Otorhinolaryngologic Diseases
Child terms with annotated genes: tarsal-carpal coalition syndrome (1); tympanosclerosis (3); retrocochlear disease (52); inner ear disease (709); external ear disease (1); middle ear disease (144); Auriculocondylar Syndrome (4); Preauricular Tag, Isolated, Autosomal Dominant, 1 (25); Question Mark Ears, Isolated (1); Congenital Microtia (63); Primrose Syndrome (2); Hearing Disorders (939); Tympanic Membrane Perforation (5); Neuromuscular Oculoauditory Syndrome (2); Otitis (139); OTOFACIAL NEURODEVELOPMENTAL SYNDROME (1)
Further genes annotated only to more specific terms: 1162
Evidence codes: ISO sequence orthology; ISS sequence or structural similarity

Genes annotated directly (2):
- Fscn2 (fascin actin-bundling protein 2, retinal): ISS from MouseDO
- Slc26a2 (solute carrier family 26 member 2): ISO from CTD PMID:18925670
